sinoatrial node cell development
Danio rerio, Gene Ontology annotations

The process whose specific outcome is the progression of a sinoatrial (SA) node cell over time, from its formation to the mature state. SA node cells are pacemaker cells that are found in the sinoatrial node.

Identifier: GO:0060931
Synonyms: SA node cell development; SAN cell development
Parent terms: is a cardiac pacemaker cell development; part of sinoatrial node cell differentiation
Aspect: biological process
Evidence codes: IMP mutant phenotype

Genes annotated directly (1):
- isl1a (ISL LIM homeobox 1a): involved in, IMP PMID:23077655
